Gene set: lung function
Species: Homo sapiens
Database: Harmonizome dataset GAD Gene-Disease Associations
Description: disease cluster belonging to disease group other (Genetic Association Database)
Set type: disease
Association: gene-disease associations curated from genetic association studies
Measurement: genetic association by data aggregation from genome-wide association and other genetic association studies

Genes (18):
ADAM33, CXCL8, GSTA1, GSTM1, GSTP1, GSTT1, HMOX1, IL13, IL13RA1, IL1B, IL1RN, IL4R, MMP1, MMP12, NQO1, SERPINA1, TGFB1, TNF
